# ERGOTHIONEINE

Organism: Homo sapiens
Source: DSigDB
Evidence: text mining of abstracts

Genes named with it (2):
- SLC22A4 (solute carrier family 22 member 4): PMID 22182480, 22182480, 24074059, 20601551, 23666872, 23666872
- SLC22A5 (solute carrier family 22 member 5): PMID 21999946, 21922592, 21922592, 23686692, 21854030, 21606177
